Organism: Homo sapiens
Source: Harmonizome dataset DISEASES Text-mining Gene-Disease Association Evidence Scores
Set type: disease
Association: gene-disease associations from automated text-mining of biomedical literature
Measurement: association by text-mining

Genes (139):
REN, SLC12A3, POMC, CLCNKB, KCNJ1, NR3C2, HSD11B2, MGAM, SLC12A1, CYP11B2, DNAH8, INS, CYP17A1, VIP, CACNA1S, BSND, SLC26A3, KCNJ12, ACE, AQP2, AVP, KCNE1, SCN4A, KCNQ1, ATP11A,
NR3C1, KCNMA1, CYP11B1, SST, PTH, KCNE3, RHBG, PIK3C2A, SCNN1B, COLQ, KCNJ2, PPY, KCNH2, ALG10B, NUBPL, ALB, ATP6V0A4, KCNJ16, GCG, KCNE2, GAST, CRH, MB, SCNN1G, SLC9A2,
RHCG, WNK4, CLCN5, CALCA, SLC9A5, CHGA, GOT1, SLC13A1, LAMB4, HSD3B1, SLC9A9, KCNJ5, KCNJ14, GOT2, KCNN2, NPPA, KCNN1, CDAN1, KCNJ10, KCNE4, SLC4A8, ATP6V1B1, SLC26A7, CASR, KCNE5,
SCN5A, SLC9A6, HSD11B1, ZNF197, WNK1, ADRB2, ALG10, LBR, SLC9A3, ACLY, SGK1, TALDO1, H1-10, KCNN3, KCNH4, GJA1, SLC9A1, B2M, ALPG, ALPP, ALPL, CLDN16, ATP4A, KCNA5, AMPD1,
SULT2A1, CYP11A1, KCNK3, ATP1B1, CA2, SLC26A4, KCNQ5, GRIP1, GIP, GNRH1, HSD17B6, FAM131C, DUOXA1, CYTL1, ATP12A, CLDN8, RHCE, CRPPA, LYZ, NAGS, B4GALT1, SLC5A4, ATP1A4, IGF1, SLC4A1,
NPY1R, CENPE, TRPM4, A4GALT, NAB2, SAMD11, CYP3A4, KCNK9, LRP4, KAT8, TMEM127, POLB, AQP1, KCNJ11

Gene set: hypokalemia
